# X-linked cleft palate and ankyloglossia

Organism: Homo sapiens
Source: Orphanet rare diseases and associated genes

X-linked cleft palate and ankyloglossia is a rare, genetic developmental defect during embryogenesis syndrome characterized by the association of complete, partial or submucous cleft palate and ankyloglossia. Patients may also present abnormal uvula (e.g. absent, bifid, shortened or laterally deviated), short lingual frenulum and dental anomalies (e.g. buccal crossbite, absent and/or misshapen teeth). Digital abnormalities, such as mild clinodactyly and/or syndactyly, have also been reported.

Associated genes (1):
- TBX22 (T-box transcription factor 22): disease-causing germline mutation(s), PMID:11559848 PMID:12374769 PMID:14729838

Identifier: ORPHA:324601
Parent terms: is a Orofacial clefting syndrome
